Organism: Drosophila melanogaster
Source: Gene Ontology annotations
Aspect: molecular function
Evidence codes: IDA direct assay; IEA electronic annotation; IPI physical interaction

Genes annotated directly (4):
- Trf (TBP-related factor): enables, IDA PMID:9335336; IEA
- Trf2 (TATA box binding protein-related factor 2): enables, IPI with TfIIA-L PMID:28847004; IPI with moon PMID:28847004
- Taf4 (TBP-associated factor 4): enables, IPI with TfIIA-L PMID:8224849
- Tbp (TATA binding protein): enables, IPI with TfIIA-L PMID:8224849; IEA

GO term: TFIIA-class transcription factor complex binding
Binding to a general RNA polymerase II transcription factor belonging to the TFIIA complex, one of the complexes involved in formation of the preinitiation complex (PIC) by RNA polymerase II and defined as a basal or general transcription factor.
Identifier: GO:0001092
Synonyms: TFIIA-class transcription factor binding
Parent terms: is a RNA polymerase II general transcription initiation factor binding
